Organism: Homo sapiens
Source: ChEA3 tissue library, lymphatic
Content: genes co-expressed with the factor in samples of this tissue

Co-expressed genes (300):
PFDN4, FAM229B, CAMLG, SNCG, HOXD8, ZCRB1, SLC35A1, RAB2A, SYPL1, NRN1, UFSP2, AIMP1, MAGOH, LYRM1, ZFYVE21, COX7A1, DMAC1, UQCRB, TCEAL9, RP11-983G14.3, HMGN5, WBP4, FKBP7, HIKESHI, AB019441.29,
ARHGEF37, RADIL, FOXP2, IRX2-DT, CHURC1, C1orf54, RWDD1, COX7A2, RP1-278E11.3, RPL23AP48, DYNC1I1, COMMD6, MTIF3, ENOX1, ZFAND1, CTD-3131K8.1, RBIS, RWDD3, NDUFS4, RAB11A, GLRB, TSLIG1, SF3B6, RP11-407P2.1, TPRKB,
RPL26, RND2, CAPZA2, RPS8P10, ECSCR, TCEAL4, PEBP4, TCEAL8, NDUFB5, RP11-54D18.2, SCOC, ESD, COPS2, CD9, NIPSNAP2, HPF1, RP11-64K12.1, RHEB, TYRP1, GUCY1A1, COXFA4, SMIM10, THOC7, PDE1A, PDGFC,
PRICKLE4, C1D, SGIP1, SVBP, TCEAL1, RHOJ, ARMCX1, RPS27L, DCTN6, AC005251.3, GINM1, SMAGP, NXPH3, RPL31P57, ZMAT2, UQCC5, PLCD3, FAM13C, UBE2K, EID1, TBCA, CFL2, SNX3, ZNF423, CAP2,
NUPR1, STRN3, HMGN3, PPP1R14A, PKIG, PRTFDC1, DYNC2LI1, MORF4L1, CCDC25, NSMCE2, MRPL47, SMCO3, SCN3B, RPL23AP39, FAXDC2, PACSIN3, ARLN, NDUFA5, SCNN1B, DTNA, MRPL33, DNAJC5G, ASNSD1, SMAD9, MANBAL,
HOXC10, NDUFB6, MYOZ1, MYL6, XG, ENY2, CALM2, RPL24P8, NAP1L1P3, RUNX1T1, NUDT4, DNAJC18, PCNP, LGI4, LNP1, CC2D2A, AK6, PCDHB4, PAIP1, POLR2K, HOXD9, NSL1, ZFPM2, SOX7, SMIM19,
ZIC1, CYYR1, TOMM7, ATP5PF, PPP1R8, RPS3AP47, RPL9P31, PIGX, PRRG1, GSTM5, PALMD, CETN2, SBDS, LYRM9, DSTN, SPA17, RCAN2, SNRPD2, AP1S2, EIF1AX, HECTD2, GALNT15, HSPB2-C11orf52, CHMP3, CAV2,
CCDC82, CAMTA1, FRG1, RPL36AL, UBE2E1, MSANTD3-TMEFF1, RP11-399E6.2, P2RX6P, TTC19, BMP4, CTNNAL1, NSMCE4A, ARMC10, METTL5, NBEAL1, TRAPPC2L, CRTAC1, CTD-2213F21.1, RAP1A, RNF112, VIT, IFT52, SYN2, TCEAL7, MOB4,
PLA2G5, PLCXD3, RPL9P28, CTC-232H10.1, MBIP, PNPLA4, COA8, DYNLL1, MAP7D3, COLEC12, TMEM150C, SLIRP, LYPLAL1, ETFRF1, RBM34, SCFD1, RPL21P107, DBNDD2, CHRDL1, DCTN2, PALM, SEC11A, CTC-484M2.1, GSC, RPS7P4,
FEZ2, MSRB3, RPS24P6, TDRD3, MRPS22, NDUFS5, HERC2P9, UBE2V2, RPL34P27, ADGRL3, UTP11, BUD31, NACAP8, RPL5P22, NDUFC1, SMIM30, HDDC2, NEK3, RP11-615I16.1, UQCR10, CCDC149, RP11-42D20.1, RP11-624L12.1, AK3, GATA2,
ATP5MJ, CHMP2B, RP11-390K5.1, PCGF2, MRPL21, ANAPC10, FXYD1, PRKAA2, RP11-345J13.1, RPL34P34, SREK1IP1, PTBP2, MEOX2, NAE1, COPS9, PDCD5, DNAJC19, ZIC4, GKAP1, HSBP1, CKMT2, CCN5, TRDN, TCEAL3, POLE4,
SH3BGR, PCDHB10, GDF6, RBM7, PCDHB7, CTHRC1, RSL24D1, ENTREP1, PTPMT1, SEPTIN5, RCN2, TRIQK, RPL31P28, AC104843.3, ZFP37, TRIP10, LEPR, TTC8, ACTR10, ARL1, PAM, OSR2, ZNF576, AC092610.12, ARHGEF10

Transcription factor: FAM200B (zinc finger BED-type containing 11)
